Organism: Homo sapiens
Source: Enrichr library lncHUB lncRNA Co-Expression
Set type: genes whose expression correlates most with the named gene across public RNA-seq samples
Resource: https://amp.pharm.mssm.edu/lnchub/

Genes (100):
- ACO2 (aconitase 2)
- ACSS3 (acyl-CoA synthetase short chain family member 3)
- ADAM2 (ADAM metallopeptidase domain 2)
- ADAMTSL1 (ADAMTS like 1)
- AMPD3 (adenosine monophosphate deaminase 3)
- ANGPT1 (angiopoietin 1)
- ANO10 (anoctamin 10)
- ARL6 (ARF like GTPase 6)
- ATP6AP2 (ATPase H+ transporting accessory protein 2)
- ATP6V0A4 (ATPase H+ transporting V0 subunit a4)
- ATP6V0C (ATPase H+ transporting V0 subunit c)
- ATP6V0D2 (ATPase H+ transporting V0 subunit d2)
- ATP6V1A (ATPase H+ transporting V1 subunit A)
- ATP6V1B1 (ATPase H+ transporting V1 subunit B1)
- ATP6V1D (ATPase H+ transporting V1 subunit D)
- ATP6V1G3 (ATPase H+ transporting V1 subunit G3)
- AUH (AU RNA binding methylglutaconyl-CoA hydratase)
- BSND (barttin CLCNK type accessory subunit beta)
- C3orf18 (chromosome 3 open reading frame 18)
- C4orf51 (chromosome 4 open reading frame 51)
- CA12 (carbonic anhydrase 12)
- CFTR (CF transmembrane conductance regulator)
- CKMT2 (creatine kinase, mitochondrial 2)
- CLCNKB (chloride voltage-gated channel Kb)
- CLDN8 (claudin 8)
- CLNK (cytokine dependent hematopoietic cell linker)
- CR1L (complement C3b/C4b receptor 1 like)
- CRY2 (cryptochrome circadian regulator 2)
- CYLC1 (cylicin 1)
- DGLUCY (D-glutamate cyclase)
- DMRT2 (doublesex and mab-3 related transcription factor 2)
- DNASE1 (deoxyribonuclease 1)
- DUSP15 (dual specificity phosphatase 15)
- ESRRA (estrogen related receptor alpha)
- FOXI1 (forkhead box I1)
- FOXI2 (forkhead box I2)
- GALNT17 (polypeptide N-acetylgalactosaminyltransferase 17)
- GALNTL6 (polypeptide N-acetylgalactosaminyltransferase like 6)
- GPRC6A (G protein-coupled receptor class C group 6 member A)
- HAGHL (hydroxyacylglutathione hydrolase like)
- HCN2 (hyperpolarization activated cyclic nucleotide gated potassium and sodium channel 2)
- HEPACAM2 (HEPACAM family member 2)
- HSD11B2 (hydroxysteroid 11-beta dehydrogenase 2)
- INPP5J (inositol polyphosphate-5-phosphatase J)
- INSYN1 (inhibitory synaptic factor 1)
- KATNAL2 (katanin catalytic subunit A1 like 2)
- KIF13B (kinesin family member 13B)
- KIF21A (kinesin family member 21A)
- KLHL3 (kelch like family member 3)
- KLK15 (kallikrein related peptidase 15)
- KRTAP5-3 (keratin associated protein 5-3)
- KRTAP5-8 (keratin associated protein 5-8)
- LAMB4 (laminin subunit beta 4)
- LHX9 (LIM homeobox 9)
- LIN7A (lin-7 cell polarity scaffold A)
- LOC107983987 (small integral membrane protein 34B)
- LRIT3 (leucine rich repeat, Ig-like and transmembrane domains 3)
- LRRC14B (leucine rich repeat containing 14B)
- ME3 (malic enzyme 3)
- MUC20 (mucin 20, cell surface associated)
- MYZAP (myocardial zonula adherens protein)
- NNT (nicotinamide nucleotide transhydrogenase)
- ODAD3 (outer dynein arm docking complex subunit 3)
- OGDHL (oxoglutarate dehydrogenase L)
- OR1L8 (olfactory receptor family 1 subfamily L member 8)
- PACRG (parkin coregulated)
- PLA2G4F (phospholipase A2 group IVF)
- PLCG2 (phospholipase C gamma 2)
- PLEKHB2 (pleckstrin homology domain containing B2)
- PLEKHD1 (pleckstrin homology and coiled-coil domain containing D1)
- PPARGC1A (PPARG coactivator 1 alpha)
- PRKAG2 (protein kinase AMP-activated non-catalytic subunit gamma 2)
- PVALB (parvalbumin)
- PXK (PX domain containing serine/threonine kinase like)
- RCAN2 (regulator of calcineurin 2)
- SCIN (scinderin)
- SDHA (succinate dehydrogenase complex flavoprotein subunit A)
- SLC25A4 (solute carrier family 25 member 4)
- SLC43A2 (solute carrier family 43 member 2)
- SLC4A1 (solute carrier family 4 member 1 (Diego blood group))
- SMIM34 (small integral membrane protein 34)
- STAP1 (signal transducing adaptor family member 1)
- SYT10 (synaptotagmin 10)
- SYT17 (synaptotagmin 17)
- TANGO2 (transport and golgi organization 2 homolog)
- TBC1D1 (TBC1 domain family member 1)
- TBC1D14 (TBC1 domain family member 14)
- TFCP2L1 (transcription factor CP2 like 1)
- THSD7A (thrombospondin type 1 domain containing 7A)
- TIMD4 (T cell immunoglobulin and mucin domain containing 4)
- TMEM116 (transmembrane protein 116)
- TMEM129 (transmembrane protein 129, E3 ubiquitin ligase)
- TMEM213 (transmembrane protein 213)
- TMEM38A (transmembrane protein 38A)
- TMEM61 (transmembrane protein 61)
- TOPAZ1 (testis and ovary specific TOPAZ 1)
- TRIM50 (tripartite motif containing 50)
- TRPC3 (transient receptor potential cation channel subfamily C member 3)
- TSPAN5 (tetraspanin 5)
- ZDHHC23 (zDHHC palmitoyltransferase 23)

Set: LINC01757
